Organism: Homo sapiens
Source: GenCC gene-disease validity submissions

Genes (2):
- TGM3 (transglutaminase 3): supportive (autosomal recessive, Orphanet) PMID:27866708
- PADI3 (peptidyl arginine deiminase 3): supportive (autosomal recessive, Orphanet) PMID:27866708

Disease: uncombable hair syndrome
Identifier: MONDO:0008621
